COLO-680N
Homo sapiens, Harmonizome dataset COSMIC Cell Line Gene Mutation Profiles

disease: carcinoma, squamous cell (Cell Line Ontology, CLO_0002573)

Set type: cell line
Association: gene-cell line associations by mutation of gene in cell line
Measurement: gene mutation by data aggregation

Genes (503):
A2M, A2ML1, ABCB11, ACOT12, ACP2, ACTN2, ADAM12, ADAM18, ADAM29, ADAMTS16, ADAMTS18, ADAMTS8, ADAMTSL2, ADCY5, ADD1, ADGRL1, ADGRV1, ADNP, ADTRP, AHNAK2, AHSA1, AK7, AKR7A3, ALDOB, ALG6,
ALMS1, AMBRA1, AMER3, ANGEL1, ANKRD26, ANKRD36, AP3B1, APBB1IP, ARFGEF3, ARHGAP42, ARHGAP45, ARHGEF17, ARMC8, ASXL1, ATG2B, ATG9B, ATM, ATP13A4, ATP2C2, ATP7B, ATXN3, ATXN7L2, BANP, BCLAF1, BDP1,
BMP3, BTG1, BTK, C7, CAD, CAPN2, CAPZA2, CARD14, CASKIN1, CAT, CATSPERB, CCDC90B, CCNB3, CD1A, CD37, CDC42BPA, CDH4, CDH8, CDHR2, CDK13, CEP295, CEP78, CFAP58, CFAP65, CHD1,
CHD6, CHD9, CIPC, CIZ1, CLEC14A, CNOT4, CNTNAP2, COL11A1, COL11A2, COL19A1, COL21A1, COL3A1, COL5A3, COP1, COQ7, COX10, CPEB3, CPT1C, CRAMP1, CRIPAK, CSAG1, CSPG4, CSRNP2, CTBP2, CTNND2,
CTU2, CYP4F22, DCHS1, DCPS, DDX11, DGKD, DNAH6, DNAJC13, DNAJC28, DPEP3, DPP4, DPY19L2, DST, DUSP16, DYNC1H1, ECM1, ECT2, EDEM1, EIF2S1, EIF3D, EMC1, EPHB2, ERAP2, ERCC6, ESPL1,
EVC2, F5, FAHD1, FAM184A, FAT3, FCAR, FHIP2B, FLII, FLNA, FOXI2, FSCB, GALNTL6, GANAB, GATAD2A, GDPD4, GGT6, GIMAP1, GIMAP4, GNPAT, GPR17, GPT2, GRIK4, GRWD1, GSAP, GUCY2F,
H2AC8, HECW1, HEPACAM2, HIPK2, HLA-A, HMBOX1, HMCN1, HNRNPU, HP, HRC, HTT, HYDIN, IFI6, IFNGR1, IFRD1, IFT80, IGSF9, IL1R2, IL31RA, IL6R, INPP4B, INSRR, INSYN2B, IPO4, ITGA1,
ITGA4, ITGA9, ITGAV, ITGB6, ITPR1, ITPRID2, KANSL1, KCNG4, KCNH6, KCNJ12, KCTD9, KDM7A, KIAA1671, KMT2D, KRT33A, KRT33B, KRTAP4-6, LAMA1, LAMA4, LAMB1, LATS1, LGR5, LIG1, LILRA4, LILRA6,
LILRB3, LMBRD2, LMNTD1, LRRC30, LRRC8A, LRRIQ1, LRRN1, LTBP3, LYRM1, LZTS2, MAD1L1, MAK, MAP2K2, MAP4K5, MAPKBP1, MARVELD2, MCM10, MDGA1, MDN1, MEAF6, MEP1B, MERTK, METTL3, MIS12, MKI67,
MNT, MRGPRE, MROH2B, MRTFB, MS4A13, MSL1, MTMR4, MTMR8, MUC12, MUC16, MUC17, MUC4, MUC5AC, MUC5B, MUC6, MYBBP1A, MYBPC2, MYH2, MYO10, MYO15B, MYO1C, MYO3B, MYO7B, MYSM1, NAA60,
NACC1, NARS2, NBEAL2, NBPF10, NDE1, NDNF, NEIL3, NFASC, NFKBIE, NFS1, NIBAN2, NINJ2, NLGN1, NPC2, NPR1, NRAP, NRBF2, NRIP1, NSD1, NSUN6, NUP160, OASL, OBSCN, OPN1MW2, OR10A6,
OR13C9, OR1C1, OR2AK2, OR2H1, OR2M5, OR4C5, OR52B4, OR52E2, OR5B2, OR5D16, OR7A2P, OR8B2, OR8I2, OR8J1, OR8U3, ORC5, ORM1, OTX1, PABPC1, PACSIN3, PAPPA2, PARP12, PARP15, PATJ, PATZ1,
PAX8, PCDH11X, PCDHGA11, PCDHGA12, PCDHGA4, PDE4DIP, PDX1, PHACTR3, PHB2, PIK3R4, PIP4K2B, PIP5KL1, PIWIL3, PIWIL4, PKM, PLA2R1, PLCE1, PLIN4, PMFBP1, PNLIPRP3, POC1B, POLD2, POLQ, POLR3B, POM121L4P,
PPM1L, PPP4R1L, PPP6R3, PRDM10, PRELID1, PREX2, PRIM2, PRKD3, PRODH, PROS1, PRPF31, PRSS21, PRUNE2, PRX, PTGES3, PTGIS, PTGR2, PTH1R, PTPN11, PTPN13, PTPN18, PTX4, PXN, PYGM, QRICH2,
RABEP2, RAD17, RASGRP4, RBM12B, RBM19, RECQL, REG3G, RETSAT, RGS3, RHBDF1, RIF1, RNF144A, RNF38, RNFT1, RPL14, RPTOR, RSPO4, RTF1, RYR3, S100A3, SBF2, SCN4A, SEC16A, SERPINA7, SET,
SGPP1, SGTA, SH3KBP1, SHANK1, SI, SIDT1, SIGLEC16, SIMC1, SIRT3, SKIL, SLC12A3, SLC15A3, SLC18A3, SLC19A3, SLC25A4, SLC26A11, SLC34A3, SLC39A13, SLC4A10, SLC66A1, SLC6A5, SLC7A7, SLC9A9, SLCO2B1, SLTM,
SMAD6, SMARCA4, SON, SORCS3, SPATA31D1, SPATA31D4, SPG7, SPIRE1, SPRR1B, SPTLC2, SRFBP1, ST3GAL1, STARD13, STK32A, STX19, SV2C, SVEP1, SYNCRIP, SYNDIG1, SYNE1, SYT16, SYTL2, TAF6, TBX4, TCF7L1,
TCHH, TCHP, TEKT3, TET2, TET3, TEX14, TFAM, TFAP2D, TG, THAP12, THAP9, TIAM2, TLR2, TM2D3, TMOD1, TMTC1, TNFRSF1A, TNS4, TOP2B, TOP3B, TP53, TRIM23, TRIM41, TRIM63, TRRAP,
TSC22D4, TSPAN11, TSPAN12, TSPOAP1, TTLL8, TXNRD2, UBA2, UBAP2L, UBE2K, UBR4, UBR5, UNC5B, USF3, USP10, USP6, VCF2, VEGFB, VN2R1P, VSIG4, WDFY3, WDR13, WDR45, WDR5B, WDR81, XAF1,
XIRP2, XPO4, YLPM1, ZBBX, ZBTB14, ZFC3H1, ZFHX4, ZFPL1, ZIM2, ZNF232, ZNF274, ZNF276, ZNF292, ZNF33A, ZNF408, ZNF410, ZNF417, ZNF420, ZNF479, ZNF492, ZNF589, ZNF676, ZNF678, ZNF679, ZNF710,
ZNF79, ZNF835, ZNHIT6
